DrugBank Drug Targets
Organism: Homo sapiens
Source: Harmonizome
Sets of proteins targeted by drugs by manual literature curation

CA1, CA2 (3-[4-(AMINOSULFONYL)PHENYL]PROPANOIC ACID)
DHODH ((2Z)-2-cyano-N-(2,2'-dichlorobiphenyl-4-yl)-3-hydroxybut-2-enamide)
AVPR1A (Felypressin)
PROC, PROS1 (Sodium Tetradecyl Sulfate)
PRSS1 (CRA_9678)
SLC15A1, SLC15A2, SLC6A14 (Valganciclovir)
MBL2 (O4-Sulfonylgalactose)
GABRA1, GABRA2, GABRA3, GABRA4, GABRA5, GABRA6 (Ganaxolone)
CXCR4 (Framycetin)
ADRA1B, SLC6A3 (Lisdexamfetamine)
ANXA5, FGF2, HS3ST3A1 (1,4-Dideoxy-5-Dehydro-O2-Sulfo-Glucuronic Acid)
GSTA1 (N-(4-Aminobutanoyl)-S-(4-Methoxybenzyl)-L-Cysteinylglycine)
CCNA2 (N-(3-cyclopropyl-1H-pyrazol-5-yl)-2-(2-naphthyl)acetamide)
AGXT (4-(2-AMINOPHENYL)-4-OXOBUTANOIC ACID)
CA2 (Al-6629, [2h-Thieno[3,2-E]-1,2-Thiazine-6-Sulfonamide,2-(3-Methoxyphenyl)-3-(4-Morpholinyl)-, 1,1-Dioxide])
CA2 (Mercuribenzoic Acid)
ABCA5, ALB, CYP3A5, CYP3A7, FKBP1A, ORM1 (Tacrolimus)
CSNK2A1 (Tetrabromo-2-Benzotriazole)
ASL (Argininosuccinate)
HNMT (METOPRINE, METHODICHLOROPHEN)
SRC (RU78191)
IL2 (2-[2-(2-Cyclohexyl-2-Guanidino-Acetylamino)-Acetylamino]-N-(3-Mercapto-Propyl)-Propionamide)
HTR1A, HTR2A, HTR4 (Cinitapride)
ABCB11, ABCC2 (Fusidic Acid; A steroid antibiotic that is isolated from the fermentation broth of Fusidium coccineum. (Chemical Entities of Biological Interest Ontology, CHEBI_29013))
NOS2 (KD7040)
FASN, LIPF, PLA2G4A, PNLIP (Orlistat)
FGA, PLAUR, PLG, SERPINE1 (Anistreplase)
OPRM1 (Methadyl Acetate)
CHRM3 (Methacholine)
OTC (N-(Phosphonoacetyl)-L-Ornithine)
